multivesicular body organization
Homo sapiens, Harmonizome dataset GO Biological Process Annotations 2023

A process that is carried out at the cellular level which results in the assembly, arrangement of constituent parts, or disassembly of a multivesicular body. A multivesicular body is a type of late endosome in which regions of the limiting endosomal membrane invaginate to form internal vesicles; membrane proteins that enter the internal vesicles are sequestered from the cytoplasm. (Gene Ontology, GO_0036257)

Link: http://amigo.geneontology.org/amigo/term/GO_0036257
Set type: biological process
Association: gene-biological process associations from curated gene annotations
Measurement: association by literature curation

Genes (31):
- VPS37D (VPS37D subunit of ESCRT-I)
- CHMP4A (charged multivesicular body protein 4A)
- VPS25 (vacuolar protein sorting 25 homolog)
- UBAP1 (ubiquitin associated protein 1)
- VPS37B (VPS37B subunit of ESCRT-I)
- CHMP2A (charged multivesicular body protein 2A)
- MVB12A (multivesicular body subunit 12A)
- CHMP5 (charged multivesicular body protein 5)
- CHMP2B (charged multivesicular body protein 2B)
- VPS4B (vacuolar protein sorting 4 homolog B)
- VPS36 (vacuolar protein sorting 36 homolog)
- IST1 (IST1 factor associated with ESCRT-III)
- CHMP7 (charged multivesicular body protein 7)
- RAB11A (RAB11A, member RAS oncogene family)
- STAM2 (signal transducing adaptor molecule 2)
- VPS37C (VPS37C subunit of ESCRT-I)
- VPS28 (VPS28 subunit of ESCRT-I)
- VTA1 (vesicle trafficking 1)
- CHMP3 (charged multivesicular body protein 3)
- PDCD6IP (programmed cell death 6 interacting protein)
- TSG101 (tumor susceptibility 101)
- CHMP1B (charged multivesicular body protein 1B)
- VPS4A (vacuolar protein sorting 4 homolog A)
- CHMP4C (charged multivesicular body protein 4C)
- SNF8 (SNF8 subunit of ESCRT-II)
- HGS (hepatocyte growth factor-regulated tyrosine kinase substrate)
- CHMP6 (charged multivesicular body protein 6)
- STAM (signal transducing adaptor molecule)
- RAB27A (RAB27A, member RAS oncogene family)
- CHMP1A (charged multivesicular body protein 1A)
- VPS37A (VPS37A subunit of ESCRT-I)
